Disease: BH4-deficient hyperphenylalaninemia B
Species: Danio rerio
Database: Alliance of Genome Resources disease annotations
Description: A tetrahydrobiopterin (BH4)-deficient hyperphenylalaninemia that is characterized by hyperphenylalaninemia, depletion of the neurotransmitters dopamine and serotonin, and progressive cognitive and motor deficits that has material basis in homozygous or compound heterozygous mutation in the GCH1 gene on chromosome 14q22.2.
Identifier: DOID:0112225
Synonyms: GTP cyclohydrolase 1 deficiency; GTP Cyclohydrolase I Deficiency; GTP CYCLOHYDROLASE I DEFICIENCY WITH HYPERPHENYLALANINEMIA; HPABH4B; tetrahydrobiopterin-deficient hyperphenylalaninemia B; tetrahydrobiopterin-deficient hyperphenylalaninemia due to GTP cyclohydrolase I deficiency
Parent terms: is a autosomal recessive disease; is a tetrahydrobiopterin (BH4)-deficient hyperphenylalaninemia; is a phenylketonuria
Evidence codes: IEA electronic annotation

Associated genes (2):
- gch1 (GTP cyclohydrolase 1): implicated via orthology, IEA based on GCH1 (Hsa), Gch1 (Mmu)
- gch2 (GTP cyclohydrolase 2): implicated via orthology, IEA based on GCH1 (Hsa), Gch1 (Mmu)
